Compound: SYROSINGOPINE
Species: Homo sapiens
Database: DGIdb

Targets (4):
- EHMT2 (euchromatic histone lysine methyltransferase 2): DTC
- P4HB (prolyl 4-hydroxylase subunit beta): DTC
- IDH1 (isocitrate dehydrogenase (NADP(+)) 1): DTC
- AR (androgen receptor): DTC
